Organism: Mus musculus
Source: miEAA, miRWalk GO mature

microRNAs (5):
mmu-miR-301b-3p mmu-miR-17-5p mmu-miR-223-3p mmu-miR-19b-3p mmu-miR-9-5p

microRNA set: GO0008499 udp galactose:beta n acetylglucosamine beta 1 3 galactosyltransferase activity
